endoplasmic reticulum to Golgi vesicle-mediated transport
Mus musculus, miEAA, miRPathDB GO Biological process mature

microRNAs (2):
- mmu-miR-16-5p
- mmu-miR-878-3p
